Organism: Homo sapiens
Source: miEAA, NPInter mature

microRNAs (101):
hsa-miR-101-3p, hsa-miR-105-3p, hsa-miR-10b-3p, hsa-miR-1179, hsa-miR-1228-3p, hsa-miR-126-3p, hsa-miR-1284, hsa-miR-1287-5p, hsa-miR-130a-3p, hsa-miR-130b-3p, hsa-miR-140-3p, hsa-miR-142-3p, hsa-miR-144-3p, hsa-miR-154-3p, hsa-miR-181a-3p, hsa-miR-181b-5p, hsa-miR-181c-3p, hsa-miR-181d-5p, hsa-miR-197-3p, hsa-miR-198, hsa-miR-2052, hsa-miR-2053, hsa-miR-21-3p, hsa-miR-2117, hsa-miR-23a-3p,
hsa-miR-23b-3p, hsa-miR-26a-1-3p, hsa-miR-26a-2-3p, hsa-miR-302a-3p, hsa-miR-3065-3p, hsa-miR-3120-3p, hsa-miR-3121-3p, hsa-miR-3133, hsa-miR-3136-5p, hsa-miR-3140-3p, hsa-miR-3155a, hsa-miR-3163, hsa-miR-3180-3p, hsa-miR-32-3p, hsa-miR-323a-3p, hsa-miR-329-3p, hsa-miR-335-3p, hsa-miR-337-3p, hsa-miR-33a-3p, hsa-miR-340-3p, hsa-miR-342-3p, hsa-miR-34b-3p, hsa-miR-362-3p, hsa-miR-369-3p, hsa-miR-371a-3p,
hsa-miR-377-3p, hsa-miR-378a-3p, hsa-miR-409-3p, hsa-miR-4251, hsa-miR-4262, hsa-miR-4272, hsa-miR-4273, hsa-miR-4279, hsa-miR-4310, hsa-miR-466, hsa-miR-484, hsa-miR-489-3p, hsa-miR-495-3p, hsa-miR-498-5p, hsa-miR-499a-3p, hsa-miR-513b-5p, hsa-miR-514a-3p, hsa-miR-514b-3p, hsa-miR-518a-3p, hsa-miR-520a-3p, hsa-miR-520g-3p, hsa-miR-520h, hsa-miR-525-3p, hsa-miR-527, hsa-miR-539-5p,
hsa-miR-542-3p, hsa-miR-543, hsa-miR-548a-5p, hsa-miR-548d-3p, hsa-miR-548g-3p, hsa-miR-548h-5p, hsa-miR-548x-3p, hsa-miR-551b-3p, hsa-miR-556-3p, hsa-miR-570-3p, hsa-miR-577, hsa-miR-579-3p, hsa-miR-580-3p, hsa-miR-590-3p, hsa-miR-607, hsa-miR-630, hsa-miR-655-3p, hsa-miR-664a-3p, hsa-miR-7-1-3p, hsa-miR-7-2-3p, hsa-miR-802, hsa-miR-888-3p, hsa-miR-889-3p, hsa-miR-921, hsa-miR-942-5p,
hsa-miR-944

microRNA set: SPP1
